Organism: Saccharomyces cerevisiae S288C
Source: Saccharomyces Genome Database phenotype annotations

Genes whose perturbation gives this phenotype (24):
- STS1 (Sts1p): conditional, classical genetics, elevated temperature (37°C), enhanced stability indicating nuclear proteasome-dependent degradation PMID:27566164
- SSM4 (E3 ubiquitin-protein ligase SSM4): null, classical genetics, stability of Asi1p is slightly enhanced PMID:27566164
- UBX4 (Ubx4p): null, classical genetics, impaired degradation of ERAD substrate CPY*, a mutant form of carboxypeptidase Y PMID:25078495
- SHP1 (protein phosphatase regulator SHP1): null, classical genetics, stability of Asi1p is strongly enhanced PMID:27566164
- CDC4 (SCF ubiquitin ligase complex subunit CDC4): conditional, classical genetics, permissive temperature (25°C), chromatin-associated Cse4p remains relatively stable at up to 60 min post-CHX treatment, while its r PMID:32032354; repressible, classical genetics, defects in proteolysis of Cse4p after depletion in CHX-treated cells PMID:32032354
- UBA1 (E1 ubiquitin-activating protein UBA1): conditional, classical genetics, elevated temperature (37°C), Atg9p turnover is impaired in cycloheximide treated cells after temperature shift PMID:31759633
- SKP1 (SCF ubiquitin ligase subunit SKP1): conditional, classical genetics, elevated temperature (37°C) PMID:19910927
- UBC7 (E2 ubiquitin-conjugating protein UBC7): null, classical genetics, stability of Asi1p is enhanced PMID:27566164
- CDC34 (SCF E2 ubiquitin-protein ligase catalytic subunit CDC34): conditional, classical genetics, elevated temperature (37°C) PMID:19910927
- TOM1 (E3 ubiquitin-protein ligase TOM1): null, classical genetics, Cdc6p is stabilized in cycloheximide treated cells PMID:23129771; null, classical genetics, alpha-factor, Cdc6p is stabilized in G1 arrested, cycloheximide treated cells PMID:23129771
- UBC6 (E2 ubiquitin-conjugating protein UBC6): null, classical genetics, stability of Asi1p is slightly enhanced PMID:27566164
- RPN4 (stress-regulated transcription factor RPN4): null, classical genetics, increased steady state levels and reduced turnover after a protein synthesis block PMID:21931558; null, classical genetics, elevated temperature (37°C), stability of Asi1p is enhanced PMID:27566164
- DIA2 (DNA-binding SCF ubiquitin ligase subunit DIA2): null, classical genetics, Mrc1p is stabilized in the deletion strain, as is Mcm4p bound Ctf4p PMID:19910927; null, classical genetics, Cdc6p is stabilized in cycloheximide treated cells PMID:23129771; null, classical genetics, alpha-factor, Cdc6p is stabilized in G1 arrested, cycloheximide treated cells PMID:23129771
- NDC80 (kinetochore-associated Ndc80 complex subunit NDC80): null, classical genetics, elevated temperature (37°C), degradation of Kar9p is significantly reduced after a CHX chase PMID:26906737
- RPT6 (proteasome regulatory particle base subunit RPT6): conditional, classical genetics, elevated temperature (37°C), enhanced stability in a conditional proteasome mutant PMID:27566164
- MET30 (ubiquitin-binding SDF ubiquitin ligase complex subunit MET30): conditional, classical genetics, permissive temperature (25°C), chromatin-associated Cse4p remains relatively stable at up to 60 min post-CHX treatment, while its r PMID:32032354; repressible, classical genetics, defects in proteolysis of Cse4p after depletion in CHX-treated cells PMID:32032354
- CBF2 (Cbf2p): null, classical genetics, elevated temperature (37°C), degradation of Kar9p is significantly reduced after a CHX chase PMID:26906737
- BTS1 (farnesyltranstransferase): null, classical genetics, degradation slower due to reduction in geranylgeranyl pyrophosphate production PMID:19776008
- CUE1 (Cue1p): null, classical genetics, stability of Asi1p is enhanced PMID:27566164
- CDC48 (AAA family ATPase CDC48): conditional, classical genetics, elevated temperature (37°C), stability of Asi1p is strongly enhanced PMID:27566164
- PTK2 (protein kinase PTK2): null, classical genetics, reduction in cycloheximide-induced degradation of Agp2p PMID:37108141
- PSH1 (ubiquitin-protein ligase PSH1): null, classical genetics, increased stabilization of Cse4p; half-life increases from 34.7 to 46.2 min., and increases to 77.0  PMID:26960795
- BRP1 (Brp1p): null, classical genetics, reduction in cycloheximide-induced degradation of Agp2p PMID:37108141
- SLX5 (SUMO-targeted ubiquitin ligase complex subunit SLX5): null, classical genetics, increased stabilization of Cse4p; half-life increases from 34.7 to 53.3 min., and increases to 77.0  PMID:26960795

Phenotype: protein/peptide accumulation: increased (cycloheximide)
Parent terms: is a protein/peptide accumulation: increased
